Organism: Drosophila melanogaster
Source: Alliance of Genome Resources disease annotations
Evidence codes: IEA electronic annotation

Associated genes (1):
- CG9706 (uncharacterized protein): implicated via orthology, IEA based on SLC33A1 (Hsa)

Disease: hereditary spastic paraplegia 42
A hereditary spastic paraplegia that has material basis in mutation in the SLC33A1 gene on chromosome 3q25.31.
Identifier: DOID:0110794
Synonyms: autosomal dominant spastic paraplegia 42; autosomal dominant spastic paraplegia type 42; SPG42
Parent terms: is a autosomal dominant disease; is a hereditary spastic paraplegia
